Gene list: negative regulation of endocytosis
Species: Homo sapiens
Database: Harmonizome dataset GO Biological Process Annotations 2015
Description: Any process that stops, prevents, or reduces the frequency, rate or extent of endocytosis. (Gene Ontology, GO_0045806)
Link: http://amigo.geneontology.org/amigo/term/GO:0045806
Set type: biological process

Genes (38):
ADIPOQ, ANXA2, APOC1, APOC2, APOC3, ARF6, ATXN2, CAV1, CD300A, CNN2, CSK, DLG4, HMGB1, LGALS3, LILRB1, LRRTM1, LRRTM2, LRSAM1, MTMR2, NR1H2, NR1H3, PACSIN1, PACSIN2, PACSIN3, PICALM,
PRKD1, PROM2, PRTN3, PTEN, RABGEF1, RAC1, RACK1, RUBCN, SCAMP5, SNX3, SNX33, TGFB1, UNC119
